Disease: multiple epiphyseal dysplasia 4
Species: Mus musculus
Database: Alliance of Genome Resources disease annotations
Description: A multiple epiphyseal dysplasia that has material basis in homozygous mutation in the SLC26A2 gene on chromosome 5q32.
Identifier: DOID:0070300
Synonyms: autosomal recessive multiple epiphyseal dysplasia; EDM4; MED4; MULTIPLE EPIPHYSEAL DYSPLASIA TYPE 4; multiple epiphyseal dysplasia with bilateral patellae; multiple epiphyseal dysplasia with bilayered patellae
Parent terms: is a autosomal recessive disease; is a multiple epiphyseal dysplasia
Evidence codes: IEA electronic annotation

Associated genes (1):
- Slc26a2 (solute carrier family 26 (sulfate transporter), member 2): implicated via orthology, IEA based on SLC26A2 (Hsa)
